# autosomal dominant tubulointerstitial kidney disease 4

Organism: Drosophila melanogaster
Source: Alliance of Genome Resources disease annotations
Evidence codes: IEA electronic annotation

An autosomal dominant tubulointerstitial kidney disease characterized by early-onset anemia and increased serum uric acid with a bland urinalysis and without proteinuria that has material basis in heterozygous mutation in the renin gene on chromosome 1q32.

Associated genes (3):
- CG31661 (uncharacterized protein): implicated via orthology, IEA based on REN (Hsa)
- CG31928 (uncharacterized protein): implicated via orthology, IEA based on REN (Hsa)
- CG31926 (uncharacterized protein): implicated via orthology, IEA based on REN (Hsa)

Identifier: DOID:0061119
Synonyms: ADTKD4; early-onset hyperuricemia, anemia, and progressive kidney failure; familial juvenile hyperuricemic nephropathy 2; FAMILIAL JUVENILE HYPERURICEMIC NEPHROPATHY TYPE 2; HNFJ2
Parent terms: is a autosomal dominant tubulointerstitial kidney disease; is a kidney failure; is a anemia
